Organism: Homo sapiens
Source: Harmonizome dataset GO Biological Process Annotations 2015
Set type: biological process

Genes (13):
- ARFGEF1 (ARF guanine nucleotide exchange factor 1)
- CCL19 (C-C motif chemokine ligand 19)
- CCL21 (C-C motif chemokine ligand 21)
- CCR7 (C-C motif chemokine receptor 7)
- CHP1 (calcineurin like EF-hand protein 1)
- CTNNB1 (catenin beta 1)
- PAWR (pro-apoptotic WT1 regulator)
- PLCB1 (phospholipase C beta 1)
- PXYLP1 (2-phosphoxylose phosphatase 1)
- RAMP1 (receptor activity modifying protein 1)
- SLC51B (SLC51 subunit beta)
- SOAT1 (sterol O-acyltransferase 1)
- TCF7L2 (transcription factor 7 like 2)

Gene list: positive regulation of glycoprotein biosynthetic process
Any process that increases the rate, frequency, or extent of the chemical reactions and pathways resulting in the formation of glycoproteins, any protein that contains covalently bound glycose (i.e. monosaccharide) residues; the glycose occurs most commonly as oligosaccharide or fairly small polysaccharide but occasionally as monosaccharide. (Gene Ontology, GO_0010560)
Link: http://amigo.geneontology.org/amigo/term/GO:0010560
